# dentin dysplasia

Organism: Rattus norvegicus
Source: Alliance of Genome Resources disease annotations
Evidence codes: IEA electronic annotation

A teeth hard tissue disease characterized by presence of normal enamel but atypical dentin with abnormal pulpal morphology.

Associated genes (1):
- Ssuh2 (ssu-2 homolog): implicated via orthology, IEA based on Ssu2 (Mmu)

Further genes annotated to more specific terms (3):
Dspp Vps4b Smoc2

Identifier: DOID:701
Synonyms: anomalous dysplasia of dentin; dentinal dysplasia; dentin dysplasias
Parent terms: is a teeth hard tissue disease; is a Tooth Abnormalities
Child terms with annotated genes: dentin dysplasia type IA (1); dentin dysplasia type IB (1); dentin dysplasia type IC (1); dentin dysplasia type II (1)
